Gene set: Cells - EBV-transformed Lymphocytes Male 60-69
Species: Homo sapiens
Database: Enrichr library GTEx Tissues V8 2023
Set type: genes expressed above or below average in a tissue or tissue sample
Resource: https://gtexportal.org/home/

Up-regulated or higher (100):
ADGRG5, ANGPTL6, APOBEC3H, ATAD5, B3GNT2, BATF, BFSP2, BLM, BLNK, BORA, BTK, BTLA, CCL22, CCR7, CCR8, CD226, CD48, CD70, CD79A, CD80, CENPM, CLEC17A, CPOX, DNA2, E2F7,
EAF2, EBI3, EDEM1, ESCO2, FAM111B, FCER2, FCRLA, GCSAM, GNGT2, GPR15, GPR55, HELLS, HMX2, HMX3, HVCN1, IFIH1, IKZF2, IKZF3, IL21R, IL40, IL4I1, IRF4, IRF5, ITGB7, LGALS14,
LPXN, LTA, LY75, MAP4K1, MCM2, MCOLN2, MX1, MYBL2, MYL12BP2, NEK6, NFKBIE, NUP210, OAS2, OR2T3, OR6S1, ORC1, P2RY10, PAX5, PIF1, PIK3R6, PLCG2, PMAIP1, PNOC, POLQ, POU2AF1,
RAD54B, RFC3, RUMY2, RUMY4, SCIMP, SLAMF1, SLAMF7, SNX25, SPN, TEC, TIFA, TLR10, TLR7, TNF, TNFRSF13B, TNFRSF17, TNFRSF8, TNFSF9, TRAF1, TSPAN33, TTF2, VASH2, WDFY4, ZFAT, ZNF318
